# nbqx

Organism: Homo sapiens
Source: DSigDB
Evidence: PubChem bioassay activity

Targets (4):
- GAPDH (glyceraldehyde-3-phosphate dehydrogenase)
- HPGD (15-hydroxyprostaglandin dehydrogenase): Potency 15.8489 uM
- MAPT (microtubule associated protein tau)
- POLK (DNA polymerase kappa): Potency 12.5893 uM; Potency 21.1923 uM
